Set: TG(20:0/18:1(11Z)/20:4(8Z,11Z,14Z,17Z))
Species: Homo sapiens
Database: Harmonizome dataset HMDB Metabolites of Enzymes
Link: http://www.hmdb.ca/metabolites/HMDB45732
Set type: metabolite
Association: protein-metabolite associations by manual literature curation
Measurement: association by literature curation

Genes (34):
APOB, APOA1, LIPE, DGAT1, PNLIPRP1, CES1, CETP, LIPA, LIPC, CPT1A, PNLIP, LIPF, CEL, MTTP, MOGAT1, PNLIPRP2, DGAT2, CD36, SLC27A1, LPL, LIPG, PNPLA3, PNPLA4, APOC3, MOGAT3,
APOE, CPT2, APOA4, MGLL, PLB1, MOGAT2, P4HB, APOA5, CPT1B
